Nucleus of the lateral lemniscus
Mus musculus (genes given as human orthologs), Harmonizome dataset Allen Brain Atlas Adult Mouse Brain Tissue Gene Expression Profiles

Set type: tissue
Association: gene-tissue associations by differential expression of gene across tissues
Measurement: gene expression by in situ hybridization

High expression (388):
APOH, C14orf93, TRAM1, NOX4, LRIG3, UBE2C, MFNG, ANTXR2, SERPINE1, NUP42, DDX21, GYPC, XAF1, KRT79, C2CD3, TSPO2, FITM1, EMILIN1, GJD3, SLC46A3, IHH, PIGN, FRRS1, AHNAK, CERS2,
CD177, G6PC2, ITIH4, AQP2, PARP12, MYO5C, TAF3, PARP14, TRAPPC6A, KIF16B, TSLIG2, SYDE1, GIGYF2, LYPD5, PSMB8, UGT1A4, WASHC3, TSEN2, CDC25A, GCGR, KCNQ4, APLN, TTC21B, CNTD1, GBP4,
RHOBTB1, TMEM150A, NSUN3, OR13D1, TMEM267, GATA3, VTN, SPIDR, AOAH, UPK1A, PLAT, SOCS4, SCN3A, FAM167B, C19orf38, MRC2, RRH, LYZL4, TRMT44, ARL9, DMAP1, NR6A1, NUDT2, CD84, KLF15,
SP110, MYF6, ZFP36, MYH3, SUGT1, NFE2L3, SLC34A3, CTSE, AAMDC, NOL12, KCNK5, OLFML3, SLC6A20, PLEK2, UFM1, AGXT, RASIP1, BCL2L15, ANPEP, CSAD, UPP1, AWAT2, NKAIN4, RAD54B, NCAPH,
ITFG1, PHPT1, UBXN2A, RSBN1, PTHLH, PLIN5, AIFM1, RNF183, ANKK1, MYO1C, CRYBB1, METTL4, LDLRAD3, EGFL8, TOP1MT, ICAM2, EIF2B1, PDCD2L, RBM48, UBL4B, FHIP2A, CEP15, COL1A2, S100A3, SH3BP2,
CCDC198, TERF2IP, AEBP1, ATP1B3, MYO1F, RBM8A, NEK3, RTBDN, EVA1C, SLC38A11, NID1, RALGAPA2, TESPA1, RBM46, SDHA, YOD1, SLC44A1, PEDS1, TXK, COL13A1, RNASE6, MAGEA10, SERPINB1, ZBTB12, DSE,
RAB17, EFEMP1, RPP25, MTA3, ANKH, TINAGL1, CLEC11A, ATP1A2, LEMD2, LY6G5C, ECM1, GIMAP6, SBF1, BGN, PHLDB1, ADORA3, LBH, SSTR5, ACSM2A, CDK1, ANKRD16, ITIH2, SHARPIN, UTP11, MASP2,
PHTF1, ANXA1, STYK1, CWF19L2, C9orf152, TCAF2, PPP1R14A, NECAP2, SNRNP25, FGFR2, DLST, SLC22A6, OAS2, SPATA46, IL33R, IAPP, PTGER4, TMEM174, MEGF6, CAVIN3, KLRG2, CIP2A, CFB, SP6, LCK,
SUPT5H, VWF, LPO, LRRC19, EIF4A2, MGAT3, ETAA1, SF3B4, TMEM234, NEK4, C11orf86, KRTAP13-2, LSM2, CRISPLD2, GATA4, PFN4, TEP1, ICOS, RMI1, DCAF17, TSPAN8, TMEM82, SYCP1, LYG1, PLAG1,
DESI1, CITED1, SBK3, ZBTB44, RCBTB1, HEPH, CSHL1, TPRG1L, PTPN6, C2orf76, OSR1, UBD, UBE3D, GJA5, ABHD15, EIF4A1, COLEC12, USP18, MARCHF3, MOBP, PRDX1, KIF4A, LIPM, FOXR2, PTGDS,
SLC47A1, TMEM101, OPN1SW, CCSER2, TAS1R3, FANCC, C6orf118, RND3, COL1A1, GPX4, CTNNAL1, TMEM150B, RSPO4, INO80C, GALK1, SELENOP, GSN, GPR68, CNBD2, DNAJC18, MCOLN2, LAMA5, ZNF595, ATP1B2, NOTCH2,
IL1R2, DECR1, DTNB, SGK2, SLC67A2, TMEM213, C15orf40, CST6, RNASE4, EFEMP2, CD37, TMEM242, STX19, BMPR1A, ITM2A, HSF5, RALGDS, CYP1A2, LZTS2, ENTPD7, CD14, B3GNT7, GRK6, PCDHGA6, TNFRSF1A,
C6orf47, NFASC, SDR16C5, TCF7L1, MYLK, TRAM1L1, GSTCD, PSAT1, MYL9, SLC39A4, ASGR2, TUFT1, PNPLA3, ZMAT1, OARD1, EIF3L, MYDGF, SCN5A, PCID2, UBE4A, C6orf141, SEPTIN14, VEGFA, PCDHGB5, ACBD6,
SARNP, CCN5, ZMYM1, ACSBG1, ADAMTSL5, CLEC4M, DNASE2, ZFYVE26, SMIM3, MECP2, SAMD4A, SLC43A1, ZNF48, HMGCS2, ARK2N, RPS20, GJC3, ATP1A4, CD300A, PCGF3, TADA1, CFAP119, DHTKD1, ITGB7, LITAF,
ADGRE5, TTYH2, RAB3GAP1, CHGB, ZDHHC16, RRN3, GLMN, GPR39, GJB6, CAPN9, MOCOS, CARNS1, P2RX3, PEX2, HSD17B2, NOL6, CYTH4, RLBP1, MRGPRE, PKMYT1, PRPF8, JMJD6, C5orf46, IGFBP3, HACL2,
SCLY, TEX13A, E2F2, PLA2R1, ZNF551, KMT2B, USP25, DYRK1A, BMP5, ILDR1, PLIN3, SLC7A2, PTH2R

Low expression (486):
SYDE2, TRIP13, GLT6D1, LEFTY2, SLCO1B3, TMEM54, ADRA2B, GPHA2, ZW10, PTPRH, SNAPC2, NPC1L1, CFAP65, PTBP2, VRTN, CRHR2, CD300LG, UBA1, TBX6, TEX28, POLQ, ADORA2A, KISS1R, SMCO1, SIPA1L3,
MAP9, CHAF1B, RNF186, AVPR1A, GABPA, KDM4D, TBC1D32, ZNF341, RIN3, MGAM, PLIN1, GALNT7, ACRV1, ADGRF1, GPR19, VIPR1, CXCL2, LYPD4, CEP70, TMEM220, XRN1, GFRA3, FAM229B, UXT, RFX6,
RRM2, GALR2, SLC22A23, REST, SLC46A2, GDF5, GAS2L1, LYPD3, PON3, ZC2HC1B, RHOF, GPR62, LIG4, XKR9, ALG6, GNG12, USP12, MIER2, FABP1, MALL, CCDC134, PCDHB5, IL6, TIGD4, PPIL1,
SLC30A7, MLIP, ZNF579, SYNPO, CXorf65, RAMP1, AQP1, FOXN2, COP1, BRIP1, SOCS3, TMEM266, CPSF4, MOB3A, TRAF4, NALCN, KIF11, REM1, TRPM5, OTOA, PLAUR, SLC23A3, MLANA, CCDC180, FOXG1,
PEAK1, TECTA, PKD2L2, CACTIN, ABCC8, NDUFA7, ATOH8, OS9, DPEP2, TTLL9, OIT3, TMC4, GAS2L3, TRAPPC3L, CPA5, ADGRF5, SPAG6, ZBTB2, DPY19L1, ZNF277, SLC10A1, S100A13, MYO1H, ZNF175, PPP1R2,
IL6R, GPR142, SSPN, CBFB, RXFP1, CHRNA1, CTDP1, PCSK4, TMEM237, SLC15A4, INHBA, SLCO6A1, LINGO2, MYCBP, ZNF428, IZUMO1R, MED10, TMEM40, C22orf23, LHFPL1, GRK1, APH1A, PIK3CG, CIB4, IBA57,
DNTTIP2, UHRF2, GNAI3, SPATA31G1, RBBP9, CPSF6, BCL3, ABHD12B, CNTLN, HSD17B14, GPRC5A, GPR22, SARAF, CCDC117, DPP4, OTOF, ACAP2, DUSP9, DNAH9, NXPE4, PCDH8, MS4A13, SYCE2, PGLYRP3, LRRC8D,
OPN4, POU5F1, TTC29, FILIP1, TRPM1, MSH6, ZNF628, PRPF4, RFX3, CLRN3, PDE8A, ASCL2, CCDC57, FOXA3, GUCY1B1, TMEM44, SMIM5, MSL3, IL2RA, CIB1, TAAR5, KDM5D, TMEM121, SHPK, RPL30,
ALDH1A3, ERICH3, MACO1, ATRIP, ROS1, RNF7, SLC26A1, DUSP14, CCER1, SEMA6C, PRRX1, MARCO, EIF2S1, TOP2B, PKHD1L1, SPIN4, PM20D2, GPR55, GFER, TLX2, TFR2, EPHA6, DNAJB9, DOCK7, CADM2,
BBS1, SMIM23, GPKOW, QTRT1, UTP18, TSSC4, F13A1, CSPP1, MAPK1IP1L, GPR61, MRPL57, MYLK3, PIERCE1, NAGK, E2F5, RBM15, RTL5, MRTFA, VPS29, METTL9, COQ8B, PPID, P2RX2, ZMYND15, PRKCE,
RASA2, LEMD3, TUBGCP6, SAMD12, KLHL29, CCL1, ZNF518A, SMG8, ZP3, NFYA, ADGRV1, OOEP, ADGRG4, PLAC8, LGALS12, PAX4, TYSND1, MORN1, AVP, OR4C45, TFPI2, MYO9B, TRUB1, PCK2, ALAS2,
ATP2B1, SELP, GPR35, LDLRAD4, CYP17A1, CRMP1, ACTR1B, AP1G1, TOR2A, LRP2, ZNF560, MTCH1, STX3, AGR2, POU5F2, FGF17, ADAMTS6, IL20RB, CIMAP1D, CLEC7A, VN1R4, FAM124A, GPRIN2, GC, RHBDF1,
OR4M1, CPNE8, HMBS, ZNF799, CEBPA, ESYT3, TRIM8, FLRT1, TAF5L, KLHL34, ZNF142, MORN5, APOA1, CD80, AKNAD1, MYBL1, TBC1D10C, BCL10, IFT22, HNF1A, LIMK1, SENP8, ENTPD8, CDCA2, PREX1,
NCAPG2, PTPRG, RAB12, NEIL2, MIXL1, SNX9, GPAT3, C9orf40, TSHR, PRSS50, ZC3H12B, MYL12B, ANKS3, DTX2, EXOSC1, CD300LF, TTLL10, C10orf71, TLR9, WIF1, PHOX2A, MTMR3, SERPINA11, GABRG3, WDR17,
XKR5, ZNF605, RPS6KA2, TPM3, DCTN4, PCDHA5, ATG16L1, JPT1, VPS51, C4orf17, ZFX, ALG10, STX11, PLA2G12A, SCAP, ABHD14A, MMD2, ZNF503, SLC25A43, BYSL, GNPNAT1, C14orf180, NR5A1, TMEM62, GRB2,
WNT7A, MAP3K12, IL36A, DEFB116, BPNT1, GALNT4, ATG12, SYCP3, ADAMTS8, FBXL7, PRAP1, RAB20, SEC61B, PLEKHM1, RCVRN, R3HDM4, NBEA, EXOC7, GPRIN3, BICC1, XCL1, CCDC185, GPR179, CYB5R4, SPMAP2,
CFAP251, SPOCK3, KISS1, SH3RF1, PSME3IP1, CYB561D1, LSM10, DUSP4, RABGAP1, ZNF25, CLK2, FZD6, TBXT, ACTL6A, TTC36, HEY1, ZNF524, OR9Q1, ANKRD61, CFAP43, CCND1, ARPC3, NIN, PALMD, UTP14C,
PHRF1, PCDHA1, AGMO, ARPC5, POLA2, VHL, C1QTNF6, CASP6, ZFP36L2, MARS2, PAK6, SDHB, SEMA3C, PRDM5, TBC1D19, ADAMTS17, PRPSAP1, BRD9, EEF1AKMT2, TRAIP, WDCP, DNAH8, SEZ6L, PAFAH1B3, SLURP1,
TMEM273, TCF20, COX18, COPZ1, GRIP1, EHMT1, TRARG1, ANKRD1, RPL35, ZNF729, ACVR1C, MYL1, SYN2, THEMIS, PAK1IP1, FAM117B, AASS, LIN52, FAM217B, LOC100506944, PEX11B, DEDD, CASP8AP2, LRRD1, SLC17A4,
MSH5, PSMD8, ZDHHC22, CCDC175, HNRNPC, RALGPS1, DNAJB7, APOA5, MORC3, STX12, TM7SF2
